Organism: Homo sapiens
Source: Comparative Toxicogenomics Database

Marker or mechanism genes (4):
- HMGCR (3-hydroxy-3-methylglutaryl-CoA reductase): PMID 7461467
- GNAS (GNAS complex locus): PMID 21823526
- CCK (cholecystokinin): PMID 1631261
- ABCG8 (ATP binding cassette subfamily G member 8): PMID 17632509

Disease: Gallstones
Identifier: MESH:D042882
